Term: ICD10:G5
Species: Homo sapiens
Database: DISEASES (Jensen lab), knowledge channel; confidence from 1 to 5

Genes annotated directly: confidence 5, MedlinePlus (17):
BGN, CHN1, COL11A1, COL1A1, COL5A1, FRMD7, GSTM1, IL6R, KIF21A, MAFB, OPA3, PHOX2A, SEPTIN9, SH3TC2, TTR, TUBB2B, TUBB3

Genes annotated directly: confidence 4, UniProtKB-KW (9):
PRICKLE3 MT-CO3 MT-CYB DNAJC30 MT-CO1 MT-ATP6 MT-ND5 MT-ND2 NDUFS2

Genes annotated directly: confidence 5, MedlinePlus | confidence 4, UniProtKB-KW (4):
MT-ND1 MT-ND4 MT-ND4L MT-ND6
